# complex cortical dysplasia with other brain malformations

Organism: Mus musculus
Source: Rat Genome Database disease ontology annotations
Further genes annotated only to more specific terms: 1017
Evidence codes: IMP mutant phenotype; ISO sequence orthology

A brain disease characterized by aberrant neuronal migration and disturbed axonal guidance resulting in variable brain malformations.

Genes annotated directly (44):
- Adgrg1 (adhesion G protein-coupled receptor G1): ISO from ClinVar PMID:15044805
- Akt3 (Akt serine/threonine kinase 3): ISO from CTD PMID:22729223
- Aldh7a1 (aldehyde dehydrogenase family 7, member A1): ISO from ClinVar PMID:16491085
- Amer1 (APC membrane recruitment 1): ISO from ClinVar PMID:19079258
- Crebbp (CREB binding protein): ISO from ClinVar PMID:28492532
- Depdc5 (DEP domain containing 5): ISO from ClinVar PMID:25741868
- Dock7 (dedicator of cytokinesis 7): ISO from ClinVar PMID:25741868
- Dync1h1 (dynein cytoplasmic 1 heavy chain 1): ISO from ClinVar PMID:21076407; ISO from CTD PMID:23603762
- Ep300 (E1A binding protein p300): ISO from ClinVar PMID:25741868
- Foxc1 (forkhead box C1): IMP PMID:20976766
- Foxp1 (forkhead box P1): ISO PMID:22759905
- Gjb2 (gap junction protein, beta 2): ISO from ClinVar PMID:12172394
- Hcn1 (hyperpolarization activated cyclic nucleotide gated potassium channel 1): ISO PMID:20618401
- Hras (Hras proto-oncogene, GTPase): ISO from CTD PMID:27935819
- Kat6a (K(lysine) acetyltransferase 6A): ISO from ClinVar
- Kdm5b (lysine demethylase 5B): ISO from ClinVar PMID:25741868
- Kif2a (kinesin family member 2A): ISO from CTD PMID:23603762
- Kif5c (kinesin family member 5C): ISO from CTD PMID:23603762; ISO from ClinVar PMID:25741868
- Kifbp (kinesin family binding protein): ISO from CTD PMID:15883926
- Mecp2 (methyl CpG binding protein 2): ISO from ClinVar PMID:25741868
- Med12 (mediator complex subunit 12): ISO from ClinVar PMID:25741868
- Mtor (mechanistic target of rapamycin kinase): ISO from CTD PMID:22729223; ISO from ClinVar PMID:25741868
- Ndst1 (N-deacetylase/N-sulfotransferase (heparan glucosaminyl) 1): ISO from CTD PMID:16020517
- Nsd1 (nuclear receptor-binding SET-domain protein 1): ISO from ClinVar PMID:25741868
- Pdha1 (pyruvate dehydrogenase E1 alpha 1): ISO from ClinVar PMID:21914562
- Pik3ca (phosphatidylinositol-4,5-bisphosphate 3-kinase catalytic subunit alpha): ISO from CTD PMID:22729223
- Ptpn11 (protein tyrosine phosphatase, non-receptor type 11): ISO from ClinVar PMID:11992261
- Rac3 (Rac family small GTPase 3): ISO from ClinVar PMID:25741868
- Slc1a1 (solute carrier family 1 (neuronal/epithelial high affinity glutamate transporter, system Xag), member 1): ISO from CTD PMID:11906504
- Slc6a1 (solute carrier family 6 (neurotransmitter transporter, GABA), member 1): ISO from ClinVar PMID:28492532
- Sptan1 (spectrin alpha, non-erythrocytic 1): ISO from ClinVar PMID:25741868
- Tbcd (tubulin-specific chaperone d): ISO from CTD PMID:27666370
- Tbr1 (T-box brain transcription factor 1): ISO from ClinVar PMID:25741868
- Trio (triple functional domain (PTPRF interacting)): ISO from ClinVar
- Trp53 (transformation related protein 53): ISO from ClinVar PMID:11429705
- Tsc1 (TSC complex subunit 1): ISO from ClinVar PMID:10227394
- Tsc2 (TSC complex subunit 2): ISO from ClinVar PMID:22903760
- Tuba1a (tubulin, alpha 1A): ISO from ClinVar PMID:18414213
- Tubb2b (tubulin, beta 2B class IIB): ISO from CTD PMID:19465910; ISO from ClinVar PMID:25741868
- Tubb3 (tubulin, beta 3 class III): ISO from ClinVar PMID:18414213
- Tubb5 (tubulin, beta 5 class I): ISO from ClinVar PMID:25741868
- Tubg1 (tubulin, gamma 1): ISO from CTD PMID:23603762
- Wdr62 (WD repeat domain 62): ISO from CTD PMID:23341463
- Zfp469 (zinc finger protein 469): ISO from ClinVar PMID:25741868

Identifier: DOID:0090131
Synonyms: CDCBM; cerebral cortical dysplasia; cerebral cortical dysplasias; Cortical Development Malformation; Cortical Dysplasia; Cortical Dysplasias
Parent terms: is a Nervous System Malformations; is a brain disease
Child terms with annotated genes: complex cortical dysplasia with other brain malformations 9 (1); complex cortical dysplasia with other brain malformations 12 (1); complex cortical dysplasia with other brain malformations 11 (1); complex cortical dysplasia with other brain malformations 10 (1); complex cortical dysplasia with other brain malformations 13 (3); complex cortical dysplasia with other brain malformations 14A (2); complex cortical dysplasia with other brain malformations 14B (7); complex cortical dysplasia with other brain malformations 15 (1); complex cortical dysplasia with other brain malformations 7 (1); complex cortical dysplasia with other brain malformations 2 (1); complex cortical dysplasia with other brain malformations 3 (1); complex cortical dysplasia with other brain malformations 5 (1); complex cortical dysplasia with other brain malformations 6 (1); complex cortical dysplasia with other brain malformations 1 (3); complex cortical dysplasia with other brain malformations 4 (1); CK syndrome (1); Malformations of Cortical Development, Group III (69); Megalencephaly-Polymicrogyria-Polydactyly-Hydrocephalus Syndrome (5); Occipital Cortical Malformations (1); Malformations of Cortical Development, Group II (98); Abnormal Cortical Gyration (11); Malformations of Cortical Development, Group I (979); Schizencephaly (11); Polymicrogyria with Optic Nerve Hypoplasia (1)
